hereditary spastic paraplegia 11
Drosophila melanogaster, Alliance of Genome Resources disease annotations

A hereditary spastic paraplegia that has material basis in mutation in the SPG11 gene on chromosome 15q21.

Identifier: DOID:0110764
Synonyms: autosomal recessive spastic paraplegia 11; autosomal recessive spastic paraplegia complicated with thin corpus callosum; autosomal recessive spastic paraplegia type 11; autosomal recessive spastic paraplegia with mental impairment and thin corpus callosum; Hsp-Tcc; Nakamura-Osame syndrome
Parent terms: is a autosomal recessive disease; is a intellectual disability; is a syndrome; is a hereditary spastic paraplegia; is a Agenesis of Corpus Callosum
Evidence codes: IEA electronic annotation

Associated genes (1):
- CG13531 (uncharacterized protein): implicated via orthology, IEA based on SPG11 (Hsa), Spg11 (Mmu)
